Transcription factor: ZNF10 (zinc finger protein 10)
Species: Homo sapiens
Database: ChEA3, GTEx co-expression library
Content: the 300 genes whose expression follows the factor's most closely across GTEx samples

Co-expressed genes (300):
EOLA1-DT, ARFGAP1, CFAP91, CPSF7, LHX3, CDRT4, IGSF1, EOLA2-DT, POU1F1, PRL, SMPD4, POMC, SIX6, COL22A1, MIR7-3HG, ARMCX2, PHF21B, RING1, ZMAT1, BAIAP3, NEUROD4, ZNF140, TP53BP1, COG7, CHST8,
WDR6, ZRANB2, ZNF76, MYO15A, PHC1, GPR50-AS1, EMC10, PROP1, POFUT2, CUL7, ARMCX4, TTC14, AGO3, ARHGAP36, LINC01586, GH1, MAMDC2-AS1, MBD6, OTOS, WDR73, RTEL1, TTC8, FOXO6, DPH1, NNAT,
MAGED2, FAM163A, GNB3, EFHC1, THUMPD3-AS1, IFT172, TCTN1, TSPYL2, MBTPS1, TBX19, RIC3, PLD3, TMED4, HDAC6, TNRC6A, ZNF135, AAAS, ZNF667, RNF139-DT, GOLGA2, P3H3, LINC01201, ZNF226, INSM1, ZNF780B,
VWDE, RUSF1, ASIC4, CCDC191, TSC2, SLC25A27, PLEKHG4B, HTATSF1, GNAS, CDK5RAP3, CIRBP, GHRHR, TMEM8B, CCDC24, HFM1, GHSR, PLXNA3, CCDC30, GPR50, WDR19, BBS4, ZSWIM8, FSIP2-AS1, RANBP2, VWA7,
CUTA, POGZ, LUC7L, PAXBP1-AS1, SRSF5, IRS4, ZNF331, CHGB, P4HTM, FNDC3A, QSOX2, REC8, STK33, DDX17, RIMBP2, LHB, TMEM61, LINC00665, PAN2, PILRB, YIPF2, INTS3, LZTR1, TCTN2, CEP126,
TTC3, CCDC57, PARP6, AHI1, GOLGB1, DMTF1, BPIFB3, ZNF559, STK36, GJB7, LINC00632, FBXO16, ZDBF2, MAGED1, CCDC66, SENP6, CGA, CFAP44, CELF6, NXF1, ZNF580, ENOSF1, IFT140, PSMA3-AS1, ZNF875,
PTPN23, PHF1, PCSK1N, PNISR, ALOX12P2, AP3D1, OR10G3, COL11A2, MSANTD2, MIR200CHG, RAB36, ZSCAN1, USP36, POLI, ZNF83, KSR2, TIA1, NTN5, PNN, ZNF512B, SCG5, ZNF606, GLT8D1, SAMD11, B9D1,
PRPF40B, LINC00896, STAG3L5P, AHSA2P, NKTR, SUPT7L, ATN1, CNGA3, DRC4, PRMT9, NAALAD2, WDR35, ZNF571, CLHC1, NELFCD, MZF1, MAT2A, TRO, EME2, USP20, GOLGA8B, DDX5, NCOR2, TMEM234, RTL5,
BLTP1, HOOK2, HEMK1, GOLGA3, SH2B1, IFT81, CLBA1, BBS9, NAA40, KHDC4, EXOC7, MAN2C1, GBF1, RMST, RBM39, SREK1, ZNF540, N4BP2L2, ZNF585B, SH3BP5-AS1, KLF3-AS1, ZNF334, ZNF483, NLRP1, PLAGL1,
LENG8, MEG9, ARL1, ZNF23, ZP1, CCNL2, L3MBTL1, C14orf39, LINC02021, GSE1, ZNF793, TUBGCP6, TMEM214, FANCL, SZT2, MIR503HG, NPHP4, SLC38A10, BBS1, GRM6, CFC1, TAC4, TGFBR3L, ANKS3, TRPC3,
SPINT2, TRHR, CITED1, RPS6KA6, TCF25, ZNF674-AS1, MC1R, ZNF518A, SPPL2B, THAP7, HSF4, MTA1, ILF3, ING5, ALG13, TSHB, COL4A4, CFAP47, EPM2AIP1, WBP1, CREB3L2, SYNGAP1, SPICE1, MRNIP, RADX,
LRRC41, C21orf58, C2orf15, CLK2, OGFOD3, SYNE4, AHI1-DT, MELTF-AS1, SRSF6, LINC01266, THOC1, AVPR1B, UVSSA, IFT80, RASD1, JPX, DXO, LTBP3, ZNF599, MDK, COQ8B, CERK, LRRC37A3, MEG3, RTBDN
